Organism: Homo sapiens
Source: miEAA, NPInter mature

microRNAs (22):
- hsa-miR-28-3p
- hsa-miR-9-5p
- hsa-miR-193b-3p
- hsa-miR-107
- hsa-miR-100-5p
- hsa-miR-3139
- hsa-miR-2052
- hsa-miR-4330
- hsa-miR-181a-2-3p
- hsa-miR-3140-3p
- hsa-miR-629-3p
- hsa-miR-338-3p
- hsa-miR-708-3p
- hsa-miR-1296-5p
- hsa-miR-4323
- hsa-miR-4252
- hsa-miR-3134
- hsa-miR-548g-3p
- hsa-miR-103a-2-5p
- hsa-miR-4279
- hsa-miR-582-3p
- hsa-miR-4268

microRNA set: BECN1
